regulation of polarized epithelial cell differentiation (GO:0030860)
Drosophila melanogaster, FlyEnrichr library GO Biological Process GeneRIF

Set type: genes linked to the term through PubMed papers that mention both

Genes (9):
14-3-3epsilon, Atf3, baz, dpp, mew, mys, par-1, sog, Zasp52
